# cell periphery

Organism: Homo sapiens
Source: miEAA, miRPathDB GO Cellular component mature

microRNAs (13):
hsa-miR-145-5p, hsa-miR-451a, hsa-miR-1-3p, hsa-miR-199a-5p, hsa-miR-124-3p, hsa-miR-1537-3p, hsa-miR-205-5p, hsa-miR-4697-3p, hsa-miR-7110-3p, hsa-miR-3928-3p, hsa-miR-126-3p, hsa-miR-6825-5p, hsa-miR-335-5p
